Transcription factor: TCF12 (transcription factor 12)
Species: Homo sapiens
Database: ChEA3 tissue library, endocrine glands
Content: genes co-expressed with the factor in samples of this tissue

Co-expressed genes (300):
ZFR, TRAPPC10, ATP11B, ATE1, CEP350, MAP3K7, SART3, XRN2, EXOC8, RAB3GAP2, ANKRD17, WDFY3, HECTD2, KLHL18, MAP4K3, WAPL, EFL1, ZNF510, CAMSAP2, PDCD6IP, TGFBRAP1, LEMD3, NCOA2, SLC41A2, SLK,
KIAA0753, USP32, FAM135A, USP24, SLAIN2, BRAP, SHOC2, TRIP12, NCKAP1, GOLGA8H, LARP1B, RALGAPB, TASP1, TP53BP1, FRYL, SCAF8, KTN1, UBR3, LRP6, BLTP3B, PRRC2B, DENND4C, TMEM131, IQGAP1, USP12,
TCF20, FAM13B, OXSR1, REST, CNOT1, PANK3, SEL1L, AGFG1, WDR36, HCFC2, USP25, USP9X, SMARCAD1, SUCO, ZNF782, FASTKD2, AGTPBP1, NUP133, PRKD3, CHD8, BTBD1, DYRK1A, TLK2, CCDC91, RBM33,
MPDZ, CLTC, R3HCC1L, TNKS, EEA1, SLC9A6, CYFIP1, ARHGAP10, BRD1, FHIP2A, SMCHD1, NCOA1, ZNF800, RIF1, PIK3CA, PTPDC1, MFAP3, IL6ST, KDM6A, ROCK2, ESYT2, DCAF1, FAM199X, ZNF132, ATF6,
PICALM, ARHGAP12, ERBIN, RAB22A, ZNF236, ZNF256, POLR2B, MED1, MON2, RNGTT, UBE3C, PIK3R4, RNF111, TPR, DIS3, APPL1, UHMK1, SCYL2, HNRNPLL, SLC38A1, MAP3K4, UBE4A, JMJD1C, BCLAF1, ERC1,
DNAJC13, RAB3GAP1, FAT4, POLR2M, AFTPH, AAGAB, RALGAPA1, ZZZ3, VPS13B, SLC49A4, LMTK2, SYNJ1, PBRM1, DMXL1, CTNNB1, ZNF697, KIAA0232, SON, EVC2, RANBP2, BTF3P12, GEMIN5, SELENOI, PCNX1, ANKRD27,
USP47, GPR75, COPA, JAK1, DIP2B, SPTBN1, COG6, ASCC3, PPP1CB, PPP4R1, ATXN1L, CASTOR2, YEATS2, CHIC1, PALS1, CD2AP, RPS6KA3, ARFGEF1, UTP14C, DYNC1H1, CSNK1G3, ZNF41, FAM168B, ZNF324, HECTD1,
THAP12P9, VWA8, STT3B, TM9SF3, ADAM9, ARFGEF2, RPL7L1P10, RP11-10L12.2, RBFOX2, NUP98, FER, GPD2, DDX3X, SENP1, TMPPE, OTUD4, PIKFYVE, PLEKHA8, BRWD3, PREPL, BICD2, WWC2, TMCC1, PYGO1, ZNF25,
RELCH, NOP9, XPO4, SMG5, PTAR1, ZBTB6, ADAM17, ARHGAP21, ZNF420, SKIC3, SF3B1, INO80, ZNF491, TRRAP, BTBD7, PRDM10, SOS2, ZNF644, DLG1, RP3-354N19.3, SCAF11, DARS2, SLMAP, IPO11, UBE3A,
NIPA1, BIRC6, MED13L, SNX19, UBQLN1, EXOC2, NOTCH2, KDM7A, ASH1L, GTF3C4, XKR6, PAWR, ZNF407, COG5, WASHC4, LRPPRC, LUZP1, SEC16A, RFX7, TMEM81, PPP1R8, RFC1, SEPTIN10, VPS13A, SEC23IP,
ANKRD28, PI4KA, FNDC3A, WAC, B3GLCT, RP11-958N24.1, RP11-366M4.11, ALMS1, MDN1, TLK1, RBM12, BBS7, PARD3B, AHCTF1, ZNF148, PIK3C2A, RPS6KC1, TMEM165, TMEM65, WDR75, ZNF79, ERCC6, HUWE1, CREBBP, TNPO1,
SOCS6, LPP, BAZ1A, LNPEP, OTUD4P1, AHRR, AREL1, KLHL29, HDLBP, MARCHF7, FBXO28, SEC24B, TET2, ANKAR, SWT1, FLNB, TRIO, COPB2, LAMA3, PIK3R1, USP37, ZNF654, SP3, DIDO1, PAK2
